Organism: Homo sapiens
Source: Harmonizome dataset TISSUES Text-mining Tissue Protein Expression Evidence Scores
Set type: tissue
Association: protein-tissue associations from automated text-mining of biomedical literature
Measurement: association by text-mining

Genes (33):
BRDT, MYBPC2, MYOM2, MCHR1, MYBPC3, TTN, DCN, LHX3, TGFB1, NEB, PKD1P6, TMPRSS2, MYOD1, STX2, TRPC1, MMP2, AR, SI, F2RL1, PKD1, SMAD7, COL1A1, GSN, WNT3A, KRT19,
NOG, FBLN2, MMP13, SMAD3, MYOG, MMP1, MMP9, MMP3

Set: myofibroblast cell line
